# 3-dehydroquinate synthase activity

Organism: Saccharomyces cerevisiae S288C
Source: Gene Ontology annotations
Aspect: molecular function
Evidence codes: IDA direct assay; IEA electronic annotation; RCA reviewed computational analysis

Catalysis of the reaction: 7-phospho-2-dehydro-3-deoxy-D-arabino-heptonate = 3-dehydroquinate + phosphate.

Genes annotated directly (1):
- ARO1 (pentafunctional protein ARO1p): enables, IDA PMID:6355828; IEA; RCA (part of chorismate metabolic process; occurs in cytosol; has input 7-phospho-2-dehydro-3-deoxy-D-arabino-heptonate; has output 3-dehydroquinate; has output hydrogenphosphate); RCA (part of chorismate biosynthetic process; occurs in cytosol; has input 7-phospho-2-dehydro-3-deoxy-D-arabino-heptonate; has output 3-dehydroquinate; has output hydrogenphosphate); 1 more

Identifier: GO:0003856
Parent terms: is a carbon-oxygen lyase activity, acting on phosphates
